Organism: Homo sapiens
Source: Harmonizome dataset CTD Gene-Disease Associations
Set type: disease
Association: gene-disease associations by manual literature curation
Measurement: association by literature curation

Genes (3029):
ATP7B, GNMT, TF, HMOX1, F2R, PARP1, IFNG, SPARC, INS, CAT, KEAP1, ENPP2, GZMB, FASLG, CYP3A4, TNF, IL6, CASP3, IL1B, ABCB1, BCL2, JUN, CCL2, VEGFA, ABCB11,
CYP1A2, NOS2, BAX, RELA, FOS, TP53, CDKN1A, NR1I2, SLC22A2, ABCC3, CYP2C9, MAPK1, GSTP1, DDIT3, PPARG, ABCC2, CYP1A1, IGF1, IL10, MAPK3, CYP2D6, PTGS2, ALB, MYC, BCL2L1,
CYP2E1, CCND1, NR3C1, NFKBIA, CXCL8, SOD2, MMP2, MPO, UGT1A1, TGFB1, CD36, GADD45A, NFKB1, SERPINE1, ASNS, EGR1, CASP9, VCAM1, CASP8, FASN, NUPR1, MMP9, SLC22A1, GPT, LPL,
AKT1, PCNA, ICAM1, KCNH2, SOD1, NR1I3, CDKN1B, POR, LEP, ME1, SPP1, PPARA, TIMP1, ALDH1A1, ABCC1, EGFR, IL4, ABCG2, CPT1A, CYP2C19, CXCL1, CYP3A5, SREBF1, TAGLN, CASP7,
ATF3, INHBE, NQO1, CXCL2, FAS, IL1A, SCD, COL1A2, EDN1, CYP2B6, ADIPOQ, ABCC4, GCLC, FADS2, ECI1, IGFBP1, HGF, APOA1, HMGCS1, HSPB1, ID2, HSPA5, G6PC1, ANGPTL4, COL1A1,
CLU, RB1, COL3A1, GSTT1, CCNA2, GSTA2, FMO1, AGT, GADD45B, CEBPA, FABP1, CCNG1, IGFBP3, CFLAR, ACOX1, FABP4, UCP2, CCL3, OTC, PKLR, ARG1, CYP7A1, DUSP1, MDM2, NFE2L2,
GSK3B, IL12B, CTNNB1, STAT3, CCND2, E2F1, VLDLR, IL2, GSTM3, NOS3, PDK4, NR0B2, HNF4A, GSTM1, SRXN1, SLC22A7, TIMP2, CCL5, GSR, ODC1, TNFRSF10B, ACADM, CYP1B1, S100A8, CCNB1,
CDKN1C, TNFSF10, APAF1, GPX2, GJA1, BIRC5, VIM, CYP27A1, GPX1, APP, MAPK8, DDIT4, MMP3, C1S, HIF1A, HMGCR, APOA4, CYP8B1, HAL, PPP1R15A, STAR, INSIG1, BAK1, NOX4, LSS,
EIF4EBP1, MSMO1, CCN2, HSPA1A, GLUL, GFAP, SLC27A2, MMP13, XBP1, BDNF, SLC2A3, ATF4, NPPB, EGF, CYP2C8, CEBPB, LDLR, EFNA1, SCARB1, CD44, SLC3A2, KRT8, PCK2, CES2, CREM,
ELOVL6, CDK6, PDGFRB, ALDH2, HSPA8, CPT1B, AHR, DECR1, NCF1, UGT2B17, CXCL10, STMN1, EIF2AK3, SLC1A5, REN, ACTA2, CREB1, PLAUR, NPPA, CYBA, SLC22A3, DEPP1, HSPD1, KDR, HSD17B4,
LEPR, ABCA1, APOB, PTPRF, CD14, ACSL1, MTTP, TNFRSF1A, EPHX1, SQLE, GPAM, LOX, CRP, FN1, MAPK14, EHHADH, ASS1, CDK4, RPS6, TGFB2, HBEGF, G0S2, ALDOA, GAPDH, ACACB,
SOCS3, ATP2A2, IFRD1, TXNL1, PCK1, STAT1, BID, FGF21, XDH, SLC40A1, POMC, IL12A, ADRB2, RXRA, TSC22D1, ANXA5, GCLM, HMGCS2, CASP12, PDIA3, PPARGC1A, PAICS, SRC, DNMT1, IL1R1,
CYP7B1, CCND3, SLC22A5, ANXA3, MKI67, CDKN2A, GSTA1, ENC1, CHEK2, GPX3, ABCC6, PPARD, PAPSS2, H2AX, PTEN, MAOA, BAD, RAD50, PDGFB, CDK1, AK4, RTN4, F3, FGA, RAD51,
GCKR, PRL, PF4, FDPS, MCL1, TRIB3, DGAT1, CTSB, EPHX2, THBS1, SP1, CHEK1, EGLN3, CYBB, IDI1, AR, CDK2, ACACA, HMGB1, GSTM2, PSAT1, CDKN2C, TGIF1, SLC22A8, DCN,
OAT, RRM2, CYCS, CYP4A11, ACO2, FDFT1, CDH1, MGLL, THRB, PRDX2, KIF20A, GADD45G, KYNU, WIPI1, UNG, PRNP, S100A9, SLC2A4, THRSP, GCK, CREBBP, PLAT, TKT, LITAF, NCOR1,
ADH4, GAST, APOE, F2, SMAD2, GSTA4, MAPK9, SELE, HMGB2, S100A10, FGF2, SLC6A6, SLC25A4, FADS1, PLA2G4A, NAP1L1, SLC22A4, TNFSF11, TFRC, ENO1, ACHE, DNAJB9, PRDX6, SLC10A1, MTOR,
CRAT, LCN2, XIAP, ABCG1, GPNMB, LYZ, BBC3, ACOT2, RNASE4, THRA, ABAT, ACO1, GSTT2, CAV1, LOXL1, ADIPOR2, NOCT, HADH, IGF1R, BCL2L11, SLC7A11, SLC16A1, CASP4, ECH1, NCF2,
PMP22, TH, VNN1, LPIN1, SLC2A1, CTSL, CTH, CCN1, SQSTM1, JAK1, NR3C2, HSPA4, MMP1, ABCB4, IGF2, CMTM6, HSP90AA1, ANXA1, PLSCR1, PLA2G7, MGST3, MCM7, FAAH, IRF1, CCNE1,
LCAT, G6PD, NPY, ACOT1, SERPINA1, ACLY, PRKAA2, JUND, TEX261, VWF, HRAS, FOXA2, PTGDS, MT1A, HSD11B1, IKBKB, KLF4, ANXA4, WEE1, LIPC, TXNRD1, SDS, PCTP, ASL, ASAH1,
ACADL, ZEB2, CENPF, HERPUD1, CA2, MGP, TNFRSF11B, UCP1, CITED2, NR1H3, BTG2, SMAD3, PTMA, UBE2C, ANXA2, LY6D, APEX1, GSTA3, EIF2S1, CDC25A, ERP29, GPX4, DAP, SUCLG1, CBR1,
TLR2, GRB14, IRS2, TNFRSF12A, MBP, CYB5A, ACOT4, PGAM1, PRLR, CCNE2, GJB1, AGTR1, FKBP5, IRS1, HTR2C, FOXQ1, PYGL, TXNIP, CYP11A1, RPS18, TPM1, SDC2, CP, GAP43, PTGS1,
TLR4, MCM5, SLC4A4, TMSB4X, BCL2L2, PEX11A, EDNRB, CYP4B1, KLF6, PRMT1, IFITM1, FMO2, SRD5A1, NT5E, RPSA, ACSL3, CAPN1, ABCG5, IGFALS, ALPL, NDRG1, PLK1, ARL10, PRC1, BTG3,
COL18A1, SULT2A1, IGFBP2, MT2A, GSTA5, S100A4, CES1, CALR, PSMB3, AHCY, TMEM97, CPS1, CHAC1, HDC, BNIP3, BAAT, ECI2, AKR7A3, RGS2, TNFAIP3, CPT2, ORM1, KLF15, MAOB, TIMP3,
PC, MCAM, APCS, PDGFRA, CDC34, CIDEA, GNAI2, MET, ATM, TMSB10, NRP1, NAMPT, DHCR7, KRT18, RIPK2, SOAT1, HK2, FSHB, TEK, VEGFC, CD9, EIF4E, DSC2, RPS3A, MRAP,
ACAA2, PLCG1, ABCC5, MFGE8, NHERF1, SLC25A20, FMO3, HSPE1, FTH1, GAS6, HSPA2, PHLDA1, PCSK6, CTSD, ACADS, MXD1, NCAM1, DNAJB1, RHOB, BHMT, PTK2B, ECE1, ARRDC3, SOCS2, GATA3,
SULT1A1, PON1, GDF15, TK1, FLT1, CDCA8, S100A11, PLOD2, ECHS1, RBL1, PRKCD, CCNB2, NUSAP1, SERPINH1, DNMT3A, COX4I1, ESR1, MGST1, CHDH, NIBAN1, SLC22A6, VDAC1, MPZL1, SLCO2B1, CYP19A1,
DBP, BIK, PLAU, NAT2, NR1H4, PRKAA1, TTK, IL1RN, DPP4, ADORA1, SH3GL3, CDO1, LAMC2, ACSL4, DRD2, TYMS, COX5A, DIO3, GBE1, HSP90B1, NDUFA5, PHYH, PRKACA, PDLIM7, CDKN2B,
MLYCD, SLC17A8, MXRA7, ACOX2, GALM, ITGA5, ZWINT, CDKN3, CASP2, RBL2, IER5, TTR, GHR, ATP1A1, NDUFB3, ASB13, HSPA9, CADPS2, S100A1, FOXM1, DIABLO, TGFBR2, ERBB2, S100A6, HSPH1,
SLC38A2, MAD2L1, DBI, ACAT2, AADAT, MBD1, RUNX2, COXFA4, SHCBP1, SLC16A6, UBA52, TIMM10B, SLC25A3, OAF, TAC1, UBC, TCF4, PROC, ACTB, ITGB1, UGT1A6, EPCAM, PSEN1, SDC4, MYL9,
PPP2R5A, TMEM98, PCSK9, SERPINA3, CKAP2, SRM, TFF3, CDC20, PDGFC, PSMD4, RARA, OCLN, PMAIP1, FBXO32, LHB, COL5A2, ADM, B2M, SMAD7, PFKFB3, ATP5F1E, RAC1, PLP2, GLS2, LGALS1,
MCM2, PAM, FABP2, NUCB2, NGFR, PECAM1, HPGD, PLTP, EFNB2, PPARGC1B, BBOX1, RPL3, ALDH9A1, SPHK1, STC2, AURKA, ATP6V1F, FOSL1, TUBA1A, UGDH, PRDX1, A2M, ADRB3, IL18, IL5,
INSIG2, CAVIN3, DDR1, HPRT1, SCD5, IL33, HTRA1, UNC5B, TFAP2A, SLC10A2, SFXN1, ST13, UQCRC2, NOL3, APOA2, ALAS1, RELN, NUCLEOLIN, S1PR1, IFNGR1, NR1D1, CKS2, COL4A1, IL1R2, AQP3,
NR4A2, AKR1C3, PDE1A, CALM1, CLDN1, GSTK1, PNPLA2, CRIP2, NDUFS1, POU2F1, ALAD, BMP2, HP, GTF2H5, TCF7, SLC26A1, SREBF2, RASD1, LIFR, HSPA1B, BRCA1, BUB1, CAMK2A, GUSB, PLA1A,
HPN, HAO2, DHFR, ENO3, IKBKG, NFIB, CSF2, MAP2K6, MYD88, CX3CL1, MT-CO1, SDHC, DMGDH, NID1, SERINC3, IVD, ENPEP, NR1D2, MAT2A, CYB5R3, DNAJB4, MAP3K5, TJP1, CYP51A1, ESR2,
PDGFA, ATP5F1B, FST, ATP1B1, FHL2, IDH2, CYP3A7, C4B, NT5DC2, INCENP, SLCO1B3, GCGR, NPAS2, ACAD9, LGR5, DNAJA1, BIRC3, ETS2, ACAT1, SLC23A2, SHMT1, RAMP2, MSN, PGRMC1, LGALS3,
CXCR4, CAPSL, VCL, SLCO1B1, DNAJC3, PKIB, SERPINB2, DHCR24, DDC, ISYNA1, VKORC1, BGN, CEBPD, CKM, CYP26A1, CCNG2, GDPD3, HSF1, VEGFB, PRKAB2, UGT1A3, PPP3CA, KRAS, ETS1, NDUFB5,
NES, ENPP1, PIGA, MGMT, NRIP1, NREP, CD40, TDO2, ATP8B1, CROT, ENDOD1, CASP6, TPP2, NGF, FGB, TSHB, NTRK2, PDE4B, PKM, PRKCB, SLC25A29, DYRK3, NDUFB4, ANGPT2, C3,
FKBP4, SLC1A2, GPLD1, KRT23, GLO1, SOX17, CCN5, PA2G4, TUBA4A, FOXO1, HBB, PLIN2, PBK, CCNF, CYP17A1, CDC6, PARM1, CTSS, NFKB2, NEDD9, AQP9, ARNT, COX6A1, TIPIN, LATS2,
GRB10, NCAPH, USP2, ACAD10, ORM2, COQ8A, AKR1D1, ACSL5, RPS6KB1, PPP1R3B, NDUFA7, ADHFE1, SLC12A3, KIF2C, C3AR1, CDCA2, ST6GAL1, TGM2, LMCD1, AIFM1, MCM6, BCL6, DIO1, PRKCZ, MAP2K2,
SLC4A2, ACADSB, ARRDC2, PZP, AJUBA, CXCL12, GSS, SMAD1, HADHB, ANLN, MYH10, CD83, PLCB1, MAP1LC3B, HSP90AB1, GOT1, IER3, POLD3, NFKBIB, MMP7, SELENBP1, RXRG, C1QBP, KCNJ11, GGH,
PFKFB1, CX3CR1, RRAS, RIDA, DHRS4, MAL, HNF1A, SERPING1, INSR, HSD17B2, PDIA6, AURKB, PRKD3, GRINA, SNX10, GULOP, SEPHS2, RCAN2, ITGB2, HAMP, MMP14, HSD3B1, GSTM5, CBS, STRBP,
PPP1R15B, HCN4, CKS1B, ADAM17, OGDH, ACADVL, ATR, AVPR1A, PLPP3, SLC20A1, FOSL2, DUSP5, PLG, AFP, SLC13A2, ATP5PD, FOSB, MMUT, PGD, HAVCR1, TGFBI, CA3, DUSP10, NFIA, NOS1,
MYADM, NR4A1, LDHB, SOD3, ATP5PO, CCS, ITGA2, HIPK2, AXL, TPX2, TACC3, ID4, PPP2CA, TRIP13, RAF1, SESN2, NFIL3, FOXO3, CYP4A22, MGST2, MAP2K3, CXCL14, SLC27A3, SLC2A2, GYS2,
SYK, HIVEP1, GSTO1, CCL4, NR5A2, AMPD3, MCM4, ABCC8, PDCD4, XRCC5, CRYAB, COL6A3, SNCA, SURF4, MIF, ADTRP, KCNG3, NAT8, GCHFR, TSHR, CRIP1, CMBL, SLC25A5, MASP1, ATF5,
PRKCA, ATP5PF, NDUFA13, AP1S2, SDHD, CNN2, COX7A2, MPDZ, GPD1, FABP7, CENPA, CEACAM1, PIK3R1, HSD17B6, GRK5, KRT19, CLCN3, IL6R, EIF1, BUB1B, PIK3CA, MYH7, PIM1, GM2A, TNFAIP6,
GPC1, DBN1, KIF22, CCT3, BCAR3, GNA14, WDR26, GPM6B, PHB1, ALDH1A2, FGF1, UGT1A7, COX5B, FSTL1, RRAS2, MRE11, TAGLN2, NDRG2, GRIN1, LDHA, TGFB3, MYBBP1A, ARHGAP26, NDUFS5, GCAT,
CYP4F2, PRKCE, SYP, RGS3, NBN, KCNN2, SPON1, RETSAT, SLC31A1, APOC3, MTHFD2, CD40LG, ACTA1, MRPS18B, MAN2B1, NDUFB2, HMGN1, TBX21, DAD1, DCXR, ENTPD5, PFKL, CDH13, SLCO2A1, WSB1,
VTN, CKB, NFKBIZ, RAD51AP1, SPTBN1, ALOX5AP, LBP, NRF1, RHOA, PTK2, PLSCR2, COX6B2, GSN, PCSK5, PSMD1, AXIN2, GOT2, ZFAND2A, KPNA2, DHRS3, KIF23, ITPKA, PLPP2, SFXN2, NDUFS4,
RHOBTB3, ID3, CFD, CTSK, HEXB, PON2, F5, USP18, CDCA5, SLC27A1, ZFP36L2, PNRC1, TPD52, ATF2, TGFA, CHUK, PXMP2, PGM2L1, HEXA, HGD, TOR3A, COX8A, SELENOM, ERRFI1, SLC12A2,
ADAM15, NDUFA9, ATRN, CFI, ITGB6, RYR2, SORT1, SMC2, ARG2, UGT1A8, ITPR1, HMMR, NEFM, PRKAR2A, PDE2A, AK2, SLC7A2, ANKRD1, RPL32, PCP4L1, TUBB, DGAT2, EIF2A, GH1, TXN,
CASP1, LMNA, TMEM107, AFM, MRPL9, LAMB3, YWHAG, TNFRSF21, FBP1, ADK, GGT1, CPD, CSNK2B, HMGN2, CRYM, C6, DECR2, MAP2, CDH2, ITGAM, MT1G, TBXAS1, TNS1, ASF1B, TMPRSS2,
ADAMTS12, PGK1, RAN, UHRF1, ARC, SORBS2, MLXIPL, COX6C, RPS20, CSTF3, MAG, NDUFAB1, CYP39A1, SLC35F2, MANBA, NDUFA6, SRR, LYPLAL1, INHBA, FAT1, DCLK1, GNB1, SLC16A3, ADAMTS1, NRG1,
IGF2R, CLIC4, NUF2, TFDP1, CD63, ALDH7A1, CSRP1, PGF, ELOVL5, PTPN3, RHBG, REEP6, DNAJA4, AKT2, PSMA6, CAPN2, ALOX5, AQP1, DEXI, CD55, IDH3G, ZNF354A, INHBC, ERBB3, CCNL2,
FMO4, TGIF2, PEBP1, PSRC1, PFDN2, CCDC120, RASL11B, SGK2, MID1IP1, P4HA2, TNFRSF11A, VDR, PTCH1, CYP26B1, PVR, ELN, SMOX, MALAT1, TSC2, UBE2T, BMP4, COMT, EZR, GLB1, APOM,
SLC25A24, C1R, GDE1, ADAMTS2, ENPP3, LYSMD2, SAA2, ABHD11, RPS8, ELOVL3, ALDH1B1, TGM1, PSMC5, BACE1, ADD3, PGR, CNR1, AREG, CFH, GSTZ1, GAMT, SLC39A14, TGFBR1, FGFR4, SAT1,
C8B, KCNK1, DMAC2L, SLC19A2, UBE2B, LMO7, UGP2, SLCO3A1, PNPLA3, CYC1, EEF1A1, PHGDH, IL6ST, SLC30A1, KLF10, WNT10A, POU3F1, SYTL2, DPYS, EFNA5, ACOT9, AP2M1, NAA38, LIPE, CD47,
RARB, MARCKS, FRZB, ATP5IF1, SVIL, ERN1, VAT1, S100B, EIF4B, ALAS2, GRIA3, HOMER1, TFPI, RUNX1, PDK1, SELP, RPL4, DDHD1, TTF2, RDH10, EMP2, FBP2, PLAAT3, PERP, BMF,
DLC1, TXN2, PML, PARK7, SLC7A5, SLC5A5, COL2A1, PLD1, RET, FABP3, GPD2, CENPE, GNE, BIN1, MAP2K5, FSCN1, FDX1, FIGNL1, MTHFD1, GZMA, ACAA1, UPP2, FABP5, PEX19, RRAGC,
SLC25A15, RERG, PFKP, PHLDA3, PHLDA2, ABCG8, ADRA1B, H6PD, AGRN, FADS3, KDELR3, ST3GAL1, DUSP8, PTH1R, JUNB, AGTR2, VASP, FGG, OGG1, NIT1, PRMT2, CYP2C18, UQCR11, NPDC1, PLSCR4,
SGPP1, PRKAR2B, AQP7, CACNA2D1, GK, PER3, PTMS, UQCRC1, CDK7, LEF1, TOP2A, KLF9, HSPA4L, OLR1, DUT, CIRBP, HADHA, EXO1, MYH6, DCT, NFKBIE, CRISPLD2, CHPT1, IRAK2, IFITM3,
NAB2, ACSL6, NEDD4, TCEA3, FNDC4, MACROH2A1, KMO, CLCN5, CUL4A, KCNAB1, PHLDB1, PLK2, HSD11B2, HTR2A, EPO, CYP2A6, NEK2, SDHA, DUSP4, MAGEE1, OIT3, EFNA2, SRMS, AGXT, HNMT,
CAV2, ALDH1L1, CSAD, MMP8, PIK3R3, HRK, FBN2, DNAJA2, MBL2, GINS1, POU5F1, PTX3, HELLS, TBX3, HSD3B2, SLC6A4, TMTC2, STK10, ABHD1, ABCD2, TENM3, FOXD1, PCCB, FAIM, BTG1,
NCOA1, YWHAQ, BECN1, SLC13A3, IL1RAP, CHAF1A, PCDH7, ANKRD12, MAP3K6, LSP1, SRGN, PROM1, SELENOP, TSC22D3, STAT5A, ATP5F1A, ASPM, GPAT3, LXN, MRC1, ASPA, NME2, PDLIM1, PDK3, ATP5F1C,
CRKL, MAPK4, SCLY, UQCRB, RCN2, SPPL2A, BICC1, KCNG1, TNFRSF1B, TYMP, AGER, KLF2, AOX1, PSMD12, SIRPA, BDH1, CD8A, ADH7, PPP1R10, PTPRD, PAK1, ZBTB20, F8, IL13, ID1,
FBN1, MYCN, EIF5, MVD, GBP2, PTGR1, CALML4, MAP3K4, SERPINF2, HAO1, SERPINB5, LOXL2, TPO, RAMP1, GFRA1, GAS1, C9, RGS4, KIF11, CD74, TXNRD3, MRPS2, DPYD, OPA1, HDGF,
PELO, FXYD1, POLR1B, DCTPP1, FILIP1L, NDUFS8, PTER, COX7A1, ASIC2, SLC1A3, RRM1, SOX4, PSMB2, IHH, MAFK, SMC4, CSRP3, IVNS1ABP, SLC37A4, KIF20B, GINS2, BEX3, RPS24, CARD10, TIMM17A,
RTKN, CTSC, RASA2, KIFC2, SUSD2, PRKAG1, SIN3A, FKBP11, PPL, MELK, RPS19, MDK, IKZF4, LPIN3, SIRT1, PPIC, ENTPD2, DACT2, CENPN, NDUFA3, FBXO9, WNK1, UPB1, ACVR1C, ADAMTS9,
OSBPL1A, SULT1E1, BNIP3L, MAP1B, LGALS3BP, TRAF2, PLK4, RBM3, BCOR, DHTKD1, ACOT12, TMEM123, TSGA10, TRIM36, PPIL3, TSPAN3, FYN, KLK3, TOB1, RBBP4, PPP1R14A, SERINC2, CXCL16, MTHFR, TAT,
MME, TRADD, EEF1G, AOC1, SPAG5, TMPO, TPM3, ALDOC, SLK, MKNK1, NUP153, SLC27A5, ATP5MC3, CTPS1, HMGN3, INA, HIBADH, PLEC, COX7B, S1PR3, BZW1, MLX, B9D1, RBKS, FBXO3,
PRMT5, IL11, ABL1, EP300, MSR1, CALB1, FBXO5, POLA1, SRSF1, TMEM127, EGR2, HNRNPAB, NECTIN3, HHIP, SDHB, PGM3, ANGPTL2, ARAF, RAB30, KRT5, PSMA2, UBE2I, SLC6A9, HHEX, IGFBP5,
IL17A, MAP2K1, H4C9, CHKB, ERO1B, ABCA3, PIGP, CEPT1, MTMR7, SOCS6, SLC2A6, CDT1, RSAD2, SAA1, FMO5, CPEB2, HPGDS, APOC2, SMAD6, PSEN2, SARDH, SLC41A2, NCOA2, RBP1, FGFR3,
MCM3, EBP, SLC7A1, MAPT, MAPKAPK2, GEM, TNFSF9, POSTN, TALDO1, PIWIL2, RSPRY1, UBE2D2, CCNH, CD151, SLC67A1, CDC7, PLA2G12A, TSLP, CMPK2, SLC38A4, FTCD, SLC17A3, TMEM184C, NDUFB9, SPINK5,
PHKA2, NDUFC2, RIN3, BMAL1, ADH1A, SLC6A8, MVP, MECP2, NFIX, BAG3, UCHL1, CD38, MSH2, JPT1, SERPINI1, DACT1, RPA1, LTBR, UCP3, DDT, FGL1, GAS5, DTYMK, PAH, ADCY8,
CSRNP2, PHF1, RHEBL1, SLC66A2, NFX1, FEM1C, NAPA, GGCX, PEX12, NDUFV3, HEYL, EIF4H, ACTC1, RFC3, GMNN, CXCL9, AHNAK, SLC1A4, MAFF, CYFIP2, NID2, CDH17, MAP4, P2RX4, DKK3,
ATP5F1D, ARRB1, FLNC, EI24, KLKB1, HES6, PTPRO, BLNK, KIF12, COL6A1, TPM4, PAX6, OSGIN1, MUC1, TMIE, LTB, CHRNA4, CDC25C, TPI1, VGF, INMT, MRPS6, FANCA, SLC6A13, FBXO30,
RORC, SULT1C2, NNMT, ERCC6L, GLRA1, FXYD5, PSMC1, NME4, HLA-DMB, LHFPL2, NOD1, UNC13B, BZW2, GPX6, PSMB5, ATP7A, LYN, LRP1, SORD, SCP2, HTR1A, POLE2, MCM10, RCAN1, NDUFV2,
ABCC9, TSPO, PLA2G6, HNRNPA1, LIN7A, ITIH4, SGO1, FBLN2, CDKN2D, SLC16A10, RANBP1, HSDL2, DCAF8, NDUFA1, MAT1A, TCEAL9, MAMDC2, PDCL3, UBD, NELFE, MDH1, TMEM14A, PHLDB2, LAP3, SPC25,
AKR1C1, NPAS1, GSDME, SERPINA6, GARS1, ALDH18A1, MAPK13, EIF3A, CRK, TGFBR3, ATP2B2, ADRB1, ITGB4, CDCA3, ANPEP, IFIT3, CD86, ITGA3, PECR, ACSS2, DSP, GNA13, RPA2, CAMK2N1, SPRR1A,
MEF2A, HSPB6, ST3GAL5, PPP2CB, BHLHE41, STAT4, ITGAV, ABLIM3, CISH, CRADD, EGR3, AKR1B1, AGXT2, PXMP4, PDE5A, AGPAT4, RPL35A, DCAF11, SLC35B1, ACIN1, ST6GALNAC2, HDAC1, NEFH, GCG, FEN1,
AQP4, MAFB, GAD1, C1QB, BHLHE40, YWHAZ, GSTM4, ADORA2A, GCNT2, MKNK2, STK11, DLG1, POLG, MAP4K4, FBLN5, SRSF5, CARS1, VEGFD, LRRC49, YOD1, PARP8, INSRR, ANAPC5, ADSS1, TMBIM1,
SERINC1, RGS16, RORA, RPRM, FZD8, TMEM45A, CDR2, EPC1, DNAJC5, DEPTOR, PLEKHA1, BST1, MIOX, TAPBP, CALM2, SMPD1, CDCA7, QSOX1, ETFB, TIMELESS, PSMC3, PABPC1, APLP2, CCNA1, RND3,
RACGAP1, IRF7, NAT1, SAMD4A, ADCY2, TG, RPL9, SHMT2, UBB, DIDO1, DNASE1, ASPG, DLAT, CHTF18, NR1H2, SLC22A12, LIPG, TBL1X, OPLAH, WIPF1, MYH9, NDC1, CSTB, SNTG2, AGTPBP1,
SYT12, MTHFSD, COLQ, DDN, DOLK, ULBP2, PIR, DMD, ALDH6A1, ISG15, MAF, LAMB1, AZIN1, GLDC, DCK, H19, CHAF1B, CS, RBPMS, RGS8, HNRNPF, SLC32A1, SMARCE1, PURA, NPC1L1,
LGALS9, RASSF2, COQ3, SLC16A2, DEDD, ATP5MG, MEG3, NDUFV1, DLST, HTR1B, SALL1, ARMCX3, RHBDF2, TLCD1, GRIK5, SNAI1, BMP7, ADA, SELL, DIO2, KYAT1, ENDOG, ESD, RAC2, IL2RB,
KPNB1, RYR1, RAD23B, CHORDC1, SLC25A10, PALLD, PDPK1, NOTCH1, CCL11, ZFP36, WNT3A, GJA5, ACSS1, ZFHX4, CD24, PIP4K2A, TNRC6A, EPS15, MYO1D, ARRDC4, FOXA3, EHD3, ACTG1, CFL1, SIX1,
RPS14, IFIT1, USP3, HMBS, PRKACB, PXN, KCNK10, TRAF6, CEP55, MTA2, FANCD2, EIF4A2, SORL1, RNF207, TMBIM6, DMTN, UBE2Q1, NUDT18, DCTD, KATNB1, PTTG1, EREG, HSPB8, PDK2, SPDL1,
VHL, BAMBI, PLS3, ANG, GABRA2, CDC37, PLCD1, NUP210, BCL6B, UBFD1, NEK4, GMDS, CCDC80, ROBO2, NCF4, TIMM23, EIF2B4, FRMD6, SEMA3B, STIP1, RELB, GAL, TPD52L1, RFC4, SLC25A25,
MX2, CFB, LMNB1, TFAM, GNAS, NTS, CREG2, ESYT1, RFX4, SPAG1, TMCO1, SSX2IP, LHX2, VAV2, DOCK8, PTPN21, CHCHD10, PKIA, KNL1, KCNK2, KPNA4, FGF12, REEP5, EIF4EBP2, BMP5,
FOXJ1, MAGED2, SFXN4, TENT5C, SERPINA10, RNF13, ZMYND8, EMP1, DYNLL1, CHKA, CIDEC, JUP, CALD1, ASPH, HRH2, ESPL1, ZBTB16, XRCC1, PLA2G2A, KLF5, TOP1, ATP1A2, ATG5, KIFC1, BACH1,
POLD1, ATP5MF, MFN1, SLC23A1, NDUFS3, ITGA8, PSMD11, ABTB2, AQP8, RGS19, CSF2RA, EFEMP2, CHRNB1, ENAH, LTBP4, ARHGAP5, LACTB2, ABHD14B, MT1X, NDUFC1, CHST8, SLC25A34, MIR150, MRPS16, RESP18,
PHC1, ONECUT2, SLC24A2, MAN2B2, RPP25, GUCY2C, NOL6, REPS1, SLC25A47, XRN2, TMEM40, GPRASP3, APOC1, TCF19, ELF3, IDH3A, ADRA2A, CD68, DNMT3B, PAQR9, EFHD2, CAMK2G, CHN2, ACSM3, BAG2,
LPP, TFR2, FAM13A, GIPC2, CFTR, CCKBR, KCNN4, PRSS8, GTSE1, IL13RA1, LAMP2, ARRB2, NPR3, PSMC4, DKK1, IL33R, AKR1A1, FKBP1A, HKDC1, GUCY1B1, P2RX7, NOLC1, YIF1A, FBLN1, NEU2,
ISG20, FMNL2, P3H3, HAPLN2, GSE1, EARS2, ASIC3, DOK1, SLC36A1, RUNDC3A, MICAL1, SNRPG, MLLT6, GDF11, NOB1, TAP2, CTSE, MAPKAPK3, GALK1, STBD1, SLBP, PYCR1, TRIM63, UGT2A1, CPN1,
CKAP4, PSMD8, OMD, ARHGEF2, MYO1E, TUFT1, RBMX, SLC20A2, CPNE8, COLEC12, KLF13, KLF11, ROCK1, ITGB5, TBXA2R, SDF2L1, NOX1, TCP1, ACTG2, GATA2, AKR1B10, MYLK, NMT2, BDH2, PRDM1,
TSHZ1, PMVK, SIRT3, PRICKLE1, NAB1, SMPDL3A, ATP6AP2, PEA15, CCL20, PER2, IDH1, PSMB1, SMPD3, CYP27B1, MX1, NRAS, HTR7, ADAM11, FANCB, SERPINA4, DNAJC19, SCFD1, IGSF11, RDH16, KLHL28,
CUBN, SOX3, BPHL, SCFD2, MANSC1, IFT57, ACAD8, USP53, EPC2, SIK2, PRSS16, HPS1, MMP12, CDC42, CSF1, LPAR1, PSMB4, YBX3, CPE, GABRD, ABHD5, STARD4, NCAPG, GNB2, PRSS23,
SIRT2, TM4SF4, PASK, SMOC2, NDC80, ATG7, POLE, LHFPL6, AACS, LTF, NPM1, PTP4A1, CSNK2A1, SFTPB, GABRA1, ALOX15, GNAI1, GPC3, AP1S1, PDPN, SLC6A12, SLC47A1, NTSR1, KIF1A, DBT,
KITLG, ARHGEF3, SULT4A1, COX6B1, ACP3, NUP58, RAB3D, PDE4A, SYT7, PCSK4, CITED1, VAV1, IGSF8, RNF125, SPIRE1, CERS2, ANKRD13B, HACD4, ZNF878, DDX20, IL17RE, CLSTN2, NXPH3, SDR9C7, LIPH,
DDX49, MTMR6, RAB38, TMEM106C, HSD17B7, HTATIP2, STAT6, SLC8A1, INHBB, FKBP1B, ABLIM1, TMED2, CD53, CPQ, TANK, TPMT, GMFB, CHGA, IMPA1, ESM1, ARHGAP18, BST2, N4BP2L1, WDHD1, RARRES2,
ETNK1, RNPEP, RND1, NFAT5, DBH, CHP1, USP10, POLI, EPHB1, DNAJA3, GTPBP1, ATP8B2, BET1, LILRB3, SLC22A17, ATG3, COL27A1, MLF2, PLVAP, NARF, CLDN6, LRP11, CEMIP2, SH3BP4, HBP1,
NEDD4L, NR2F2, SERPINE2, SERPINA7, ILF3, TFDP2, SPTLC2, GALE, DHRS7, SLC16A7, SON, SPINK1, TNC, HMOX2, GLUD1, MYBL2, SLPI, HNRNPA2B1, HS6ST3, HCST, AMY2B, CDC25B, PSMB7, COX6A2, CD52,
JAK2, BSCL2, CLEC7A, PTBP1, MTHFD1L, NUDT7, PRKAB1, LIMA1, PKP2, LY86, CD274, CLIP1, SACS, RPL17, L1CAM, ETFDH, NAPEPLD, DNAJC15, BRD4, SLTM, C4A, ATP5PB, BEX4, MRPL16, DCAF7,
RPL6, PLEKHH1, MRPL23, MMP23B, RCOR1, ARHGDIA, SAT2, GUCY1A1, SOCS1, CEBPG, DDAH1, DUSP6, NEFL, CYP11B2, CSF1R, LIG1, MMP10, MAP3K8, TUBB6, ALDOB, PDP1, RNASEH2A, ADARB1, ACY1, EFHD1,
DAPK3, NOG, FZD4, DDX5, APRT, LAMP1, TCF3, SLC22A9, ATP2A1, DAXX, HEPH, TJP2, PSIP1, GFRA2, CD48, CGREF1, IQGAP1, PELI1, EPAS1, CD80, CCR1, NAP1L5, TRIB1, HLCS, TTC23,
ABI2, APBB1IP, CBX6, NIPAL2, DVL2, PTBP2, C4BPB, CLPTM1L, NTNG1, RHOJ, FGF4, LHX6, SUMF1, TTL, SART1, SPSB4, LRRC8D, MAPRE3, PTGFRN, ARID4A, SLC9A7, CLDN23, C2CD2, PPP2R2D, TMEM47,
TRIM32, NBL1, GAB1, DPYSL4, STX3, MEOX2, RPN2, HES1, CRH, PPP1R3C, UPP1, REL, FSIP1, RRP1, CRYBB3, SPIRE2, KCTD11, DCLRE1B, IL2RA, PIGY, CCDC124, PPBP, CAMKK2, FANCG, PRIM2,
HSD17B11, FZD1, RAPGEF4, APOA5, RPL27A, TCF7L2, VCAN, PGLS, PLCL1, TRAK1, EBPL, ATRNL1, GOLT1B, HSPB2, PUS3, NRXN2, GRPEL2, VARS1, SNRNP25, CYP2U1, DCUN1D4, TRIM13, GRHL1, CETN3, CMTM7,
HSBP1, PAFAH2, PES1, WNT4, UGT1A9, SERPINB9, ALDH3B1, COL8A1, PSMC6, TMT1A, POLA2, MSX1, CAPRIN1, RUNX3, GPSM2, HNRNPDL, RPS2, FTL, SDC1, MEF2C, BEX1, TSPAN13, INSM1, MRPL13, OAZ1,
RCOR2, OTUD7B, VIL1, SPTBN2, ASAH2, LONP1, NXN, HAX1, SURF1, PLXNA3, SPR, PCBD1, SOX13, PAK6, TRIP12, NACC2, TCEAL8, NIP7, COL6A2, SLC7A7, LRG1, SLC46A1, CYP2F1, LRAT, NASP,
CYGB, STEAP4, TNNC1, CADM1, BRAF, GPSM3, GDAP2, COX10, CALCA, PER1, SCN5A, FOLR1, E2F8, GLS, GATA6, NPC1, WWOX, RIPK1, DRD1, CCN3, CTF1, OGA, EIF3B, TTPA, CSNK1D,
SCARB2, SPSB1, THBS2, REST, GPR19, CUX2, ARPP21, BET1L, ART4, FANCL, ABCB9, PSMD3, AKTIP, CELSR1, SLC25A23, SPINT1, APCDD1, RASSF5, MTA1, B3GALNT1, DNAJC1, GYPC, PEX13, NPHP4, B4GALT6,
PHTF2, EEF2, ATRX, RBP4, BASP1, PFKM, SLC5A3, CCNC, LPO, H2BC21, CDA, CACNA1G, TLR6, MT-CO2, IFNGR2, ACP5, GATA4, GRIN2B, CLINT1, KCNA1, RAB6A, KIFC3, MIR22HG, AMOTL2, MAN1A1,
SNN, KCNJ15, MXD4, TLN1, ASGR2, CHGB, PDE7B, RAP2B, TPST1, DYRK1A, NUAK2, QPRT, CRLF1, CD46, CYB561, SAA4, PRPSAP1, GBX2, GLTP, DYNLL2, SCAF11, CLPX, GNG2, WNT2B, CDC42SE1,
NSFL1C, MPP7, LONRF3, WLS, TNK2, PRODH2, ISOC1, PI4K2B, PCBP1, GPHN, TMEM69, MRO, MIR206, LRRC8E, IFNA1, SOCS7, SORBS1, ACTN1, STOM, NRP2, CXADR, PREX2, ARHGAP25, DNAI4, ANKRD37,
FLNB, HIGD1A, ATF1, KATNA1, CAD, RPLP0, ATG14, TREX1, FARP2, DGUOK, NEURL2, F10, RGN, GLRX, SESN1, OXT, FGFR1, BGLAP, MSH6, SGK1, CBR3, TRIM2, KCNJ8, APLN, BMPR2,
RPS27L, HLA-A, TLE5, FCHSD2, ATOSA, FZD6, TK2, USPL1, SNX16, RCN3, SGCB, GNAL, IGF2BP3, FABP6, PHB2, SUV39H1, BTC, NKX2-1, APOBEC1, RPS27A, TMEM43, RPL27, GTF2B, STX11, OTUD1,
APH1B, FZR1, PDSS1, TAOK3, MOCS1, PRKAG2, CDS2, ELOVL7, CXCL3, TUBB3, TNNT2, CCR5, TFF1, BOK, WFDC2, HYOU1, AMACR, GRPEL1, PRODH, ATP1B3, CELF2, GDA, ILK, DES, UGCG,
PDIA4, GOT1L1, RNF181, ANGEL2, LDAF1, MSI1, ERI1, PHKA1, TIMM21, CHCHD7, STK11IP, HABP4, MVB12B, ADIPOR1, RFC1, ACSM1, LIMK1, COBL, PABPC4, CITED4, MFHAS1, ONECUT1, ATOX1, IRAK3, SEPTIN4,
AGTRAP, RRAGD, PTPRS, TIFA, TACR1, ST3GAL4, SLC19A1, RHOC, GRIA1, TES, NME1, GLA, RPL13, FAH, BLM, NCAPG2, CCT2, CRYZ, EIF4A1, IRF9, LY6E, TPT1, SLCO1A2, ETV6, BEX2,
PPT1, PRTN3, DOCK9, KDM2B, NTF3, SLC14A2, TOB2, PALMD, ATP5ME, GPRC5C, NPR2, FARS2, BORA, CTPS2, WSB2, EIF4G3, PTGER4, TSC22D2, CRY2, TNIP1, SUV39H2, CYB5R1, HAAO, ICA1, MORF4L2,
MT-ND1, TMOD1, GIPC1, CCL7, MB, FECH, SLC34A2, SAA3P, BCAR1, CAMK4, SULT1B1, AS3MT, PPP1R3F, RAB17, SYT9, TSPAN17, NKX6-2, ZBED3, ACSM2A, ZNF569, LGALSL, PPP4R3A, SLC41A3, AARD, GBA2,
TESK2, MRPL53, TCP11L1, DTX3

Gene set: Hepatitis
Link: http://ctdbase.org/detail.go?type=disease&acc=MESH:D006505
